Set: MICAL3
Species: Homo sapiens
Database: Harmonizome dataset Pathway Commons Protein-Protein Interactions
Description: microtubule associated monooxygenase, calponin and LIM domain containing 3.  (NCBI Entrez Gene Database, 57553)
Link: http://www.ncbi.nlm.nih.gov/gene/57553
Set type: interacting protein
Association: protein-protein associations from low-throughput or high-throughput protein-protein interaction data
Measurement: association by data aggregation

Genes (20):
- ALDH18A1 (aldehyde dehydrogenase 18 family member A1)
- BARD1 (BRCA1 associated RING domain 1)
- CAPZA2 (capping actin protein of muscle Z-line subunit alpha 2)
- CCAR1 (cell division cycle and apoptosis regulator 1)
- CD2AP (CD2 associated protein)
- ECT2 (epithelial cell transforming 2)
- GNAI3 (G protein subunit alpha i3)
- IFT20 (intraflagellar transport 20)
- IFT54 (intraflagellar transport 54)
- KIF23 (kinesin family member 23)
- LIG4 (DNA ligase 4)
- MDC1 (mediator of DNA damage checkpoint 1)
- PAWR (pro-apoptotic WT1 regulator)
- PRC1 (protein regulator of cytokinesis 1)
- RAB1B (RAB1B, member RAS oncogene family)
- RACGAP1 (Rac GTPase activating protein 1)
- SH3KBP1 (SH3 domain containing kinase binding protein 1)
- SHCBP1 (SHC binding and spindle associated 1)
- SSB (small RNA binding exonuclease protection factor La)
- UBC (ubiquitin C)
